Organism: Mus musculus
Source: MSigDB 2026.2.Mm, Mammalian Phenotype Ontology

Members (153):
Abca7, Acsf2, Adcy3, Adora2b, Ajap1, Ap4e1, Atp1a3, Bmal1, Btbd9, Btg2, Cacna1b, Cacna1g, Cadps2, Cbln3, Ccdc7a, Ccl26, Chn1, Chrm3, Chrnb2, Cldn19, Clock, Cp, Dcaf10, Dixdc1, Dlgap3,
Dnaaf2, Dnaja4, Dnajb12, Dnajc14, Ebf2, Echs1, Efna4, Fah, Fastkd5, Fgf2, Fos, Fosb, Foxo3, Frrs1l, Ghrhr, Ghrl, Gimap6, Glycam1, Gpr45, Gria2, Gria3, Hcrt, Hcrtr2, Heyl, Hnmt,
Hoxb8, Hprt1, Hsd17b1, Hsd17b2, Hsf1, Il10, Il6, Ipp, Jam3, Kcna2, Kcnb2, Kcnc2, Kcnc3, Kif3c, Lcp1, Lep, Limch1, Loxl1, Lrrc49, Lrrc7, Lta, Mag, Maoa, Map6, Mbnl2,
Mchr1, Meis1, Myh1, Myo3b, Nacc1, Nalcn, Ncald, Nfatc4, Nos1, Nos2, Npas2, Npm3, Npsr1, Npy2r, Otc, P2rx7, Per1, Per2, Per3, Pibf1, Pitx3, Pkp4, Plekha3, Pold2, Postn,
Ppp1r9b, Prnp, Prom2, Ptchd1, Ptpn5, Ptpru, Qrfp, Rab27b, Rab5a, Rabac1, Rasa3, Rbm4b, Rilpl2, Rimklb, Rnf10, Rnf13, Scamp5, Serpinb5, Sik3, Slc18a2, Slc1a3, Slc24a5, Slc2a1, Slc5a5, Slc6a4,
Slc6a5, Slc8a3, Slc8b1, St3gal4, Stx16, Tfap2b, Tlcd5, Tmem151b, Tmem79, Tmod2, Tmt1b, Tmub1, Tnf, Tnfrsf1a, Tnfrsf1b, Tpgs2, Tph2, Tppp, Trip13, Tshr, Ube3a, Upf3b, Vamp2, Vsig4, Zbtb4,
Zfp689, Zfyve26, Zzef1

Set: MP_ABNORMAL_SLEEP_BEHAVIOR
any anomaly in the actions, reactions, or performance of an organism during a periodic, readily reversible state of reduced awareness and metabolic activity
Exact source: MP:0011396
